Compound: METHYLENE BLUE ANHYDROUS
Species: Homo sapiens
Database: DGIdb

Targets (19):
- CXCL8 (C-X-C motif chemokine ligand 8): NCI
- POLI (DNA polymerase iota): DTC
- FEN1 (flap structure-specific endonuclease 1): DTC
- THRB (thyroid hormone receptor beta): DTC
- GC (GC vitamin D binding protein): TTD
- MEN1 (menin 1): DTC
- KMT2A (lysine methyltransferase 2A): DTC
- CYB5R3 (cytochrome b5 reductase 3): PharmGKB
- BLVRB (biliverdin reductase B): PharmGKB
- CGB5 (chorionic gonadotropin subunit beta 5): NCI
- RECQL (RecQ like helicase): DTC
- MAPT (microtubule associated protein tau): DTC
- G6PD (glucose-6-phosphate dehydrogenase): FDA
- MPO (myeloperoxidase): NCI
- BLM (BLM RecQ like helicase): DTC
- POLK (DNA polymerase kappa): DTC
- TDP1 (tyrosyl-DNA phosphodiesterase 1): DTC
- VWF (von Willebrand factor): NCI
- XDH (xanthine dehydrogenase): NCI
